Term: male reproductive system disease
Species: Homo sapiens
Database: DISEASES (Jensen lab), knowledge channel; confidence from 1 to 5
Description: A reproductive system disease that affects male reproductive organs.
Identifier: DOID:48
Synonyms: male genital disease; male genital diseases
Parent terms: is a reproductive system disease; is a Male Urogenital Diseases
Child terms with annotated genes: male infertility (3); penile disease (4); testicular disease (6); prostate disease (36); infertility (3); Male Genital Neoplasms (36)

Genes annotated directly (1):
- SEMG1 (semenogelin 1): confidence 4, AmyCo

Genes annotated directly: confidence 5, MedlinePlus (39):
- FGFR2 (fibroblast growth factor receptor 2)
- EZH2 (enhancer of zeste 2 polycomb repressive complex 2 subunit)
- PTEN (phosphatase and tensin homolog)
- BRCA1 (BRCA1 DNA repair associated)
- MSR1 (macrophage scavenger receptor 1)
- MED12 (mediator complex subunit 12)
- ITGA6 (integrin subunit alpha 6)
- EPHB2 (EPH receptor B2)
- ZFHX3 (zinc finger homeobox 3)
- NBN (nibrin)
- ELAC2 (elaC ribonuclease Z 2)
- AURKC (aurora kinase C)
- RNASEL (ribonuclease L)
- MAD1L1 (mitotic arrest deficient 1 like 1)
- CHEK2 (checkpoint kinase 2)
- BRCA2 (BRCA2 DNA repair associated)
- DPY19L2 (dpy-19 like 2)
- HOXB13 (homeobox B13)
- KLF6 (KLF transcription factor 6)
- CFTR (CF transmembrane conductance regulator)
- FGFR4 (fibroblast growth factor receptor 4)
- STAT3 (signal transducer and activator of transcription 3)
- CD82 (CD82 molecule)
- EP300 (EP300 lysine acetyltransferase)
- AR (androgen receptor)
- GNMT (glycine N-methyltransferase)
- LRP2 (LDL receptor related protein 2)
- PLXNB1 (plexin B1)
- EHBP1 (EH domain binding protein 1)
- WT1 (WT1 transcription factor)
- TGFBR1 (transforming growth factor beta receptor 1)
- WRN (WRN RecQ like helicase)
- MSMB (microseminoprotein beta)
- CDH1 (cadherin 1)
- SRD5A2 (steroid 5 alpha-reductase 2)
- HNF1B (HNF1 homeobox B)
- PCNT (pericentrin)
- IGF2 (insulin like growth factor 2)
- MXI1 (MAX interactor 1, dimerization protein)

Further genes annotated to more specific terms (10):
KCTD1 ABCB7 LTA TLR1 TLR2 SPECC1L MID1 PRKN CYP27B1 PACRG
